Organism: Aspergillus nidulans FGSC A4
Source: Gene Ontology annotations
Aspect: cellular component
Evidence codes: IEA electronic annotation

Genes annotated directly: part of, IEA (5):
ANIA_01447, ANIA_01521, ANIA_02415, ANIA_06252, ANIA_06558

Further genes annotated to more specific terms (63):
- ANIA_00083 (TATA-binding protein-associated factor taf30)
- ANIA_00138 (TFIIH/NER complex subunit TFB4)
- ANIA_00154 (putative TFIID and and SAGA complex TAF10 subunit)
- ANIA_00192
- ANIA_00260 (DNA primase subunit PRI2)
- ANIA_00292 (putative transcription initiation factor TFIID subunit)
- ANIA_00321
- ANIA_00752
- ANIA_00794 (chromatin modification protein)
- ANIA_00809
- ANIA_00816 (transcription initiation factor IIA large subunit)
- ANIA_00989 (uncharacterized protein)
- ANIA_01353 (putative transcription initiation factor TFIID subunit 13)
- ANIA_01369 (Paf1-complex subunit LEO1)
- ANIA_01494 (transcription initiation factor TFIID subunit TAF2)
- ANIA_01538 (transcription factor IIF subunit TFG2)
- ANIA_01645 (uncharacterized protein)
- ANIA_01668 (TFIIH/NER complex subunit TFB3)
- ANIA_02135
- ANIA_02211 (TFIIH complex kinase subunit CCL1)
- ANIA_02235
- ANIA_02283
- ANIA_02747
- ANIA_02769 (putative transcription initiation factor TFIID subunit 12)
- ANIA_03033 (DNA primase subunit PRI1)
- ANIA_03166 (uncharacterized protein)
- ANIA_03907 (histone acetyltransferase)
- ANIA_03933
- ANIA_04219
- ANIA_04269
- ANIA_04283 (TFIIH/NER complex subunit SSL1)
- ANIA_04570 (protein rtfA)
- ANIA_05498 (transcription factor TFIIE subunit TFA2)
- ANIA_05569 (TFIIH/NER complex subunit TFB1)
- ANIA_05894 (CDC73 C-terminal domain-containing protein)
- ANIA_05910 (uncharacterized protein)
- ANIA_06166 (putative transcription factor TFIIE complex alpha subunit)
- ANIA_06217 (F-box/WD repeat-containing protein)
- ANIA_07015 (TFIIH/NER complex subunit TFB2)
- ANIA_07559 (transcription initiation factor TFIID subunit 7 family protein)
- ANIA_07608 (uncharacterized protein)
- ANIA_07609
- ANIA_08201 (TFIIH/NER complex ATPase/helicase subunit SSL2)
- ANIA_08232 (TATA-binding protein-associated factor TAF6)
- ANIA_09091 (general transcription factor IIH subunit TFB6 family)
- ANIA_09102
- ANIA_09120
- ANIA_09125
- ANIA_09436 (TFIIH/NER complex ATP-dependent 5'-3' DNA helicase subunit RAD3)
- ANIA_10316
- ANIA_10317 (TBP-associated factor 8 family protein)
- ANIA_10362
- ANIA_10755
- ANIA_10855
- ANIA_10970
- ANIA_11056 (transcription initiation factor TFIID subunit 11 family protein)
- ANIA_11128
- ANIA_11183
- ANIA_11406
- ccr4
- kin28 (TFIIH complex serine/threonine-protein kinase subunit KIN28)
- rpc82
- toa2

GO term: DNA-directed RNA polymerase complex
A protein complex that possesses DNA-directed RNA polymerase activity.
Identifier: GO:0000428
Parent terms: is a RNA polymerase complex
Child terms with annotated genes: RNA polymerase III complex (17); RNA polymerase I complex (11); mitochondrial DNA-directed RNA polymerase complex (1); nuclear DNA-directed RNA polymerase complex (51)
